regulation of alpha-beta t cell differentiation
Homo sapiens, Harmonizome dataset GO Biological Process Annotations 2015

Any process that modulates the frequency, rate or extent of alpha-beta T cell differentiation. (Gene Ontology, GO_0046637)

Link: http://amigo.geneontology.org/amigo/term/GO:0046637
Set type: biological process

Genes (41):
- ADA (adenosine deaminase)
- AP3B1 (adaptor related protein complex 3 subunit beta 1)
- AP3D1 (adaptor related protein complex 3 subunit delta 1)
- BCL6 (BCL6 transcription repressor)
- CCL19 (C-C motif chemokine ligand 19)
- CD80 (CD80 molecule)
- CD83 (CD83 molecule)
- CD86 (CD86 molecule)
- FOXP3 (forkhead box P3)
- GATA3 (GATA binding protein 3)
- GLI3 (GLI family zinc finger 3)
- HLX (H2.0 like homeobox)
- IHH (Indian hedgehog signaling molecule)
- IKZF1 (IKAROS family zinc finger 1)
- IL12B (interleukin 12B)
- IL12RB1 (interleukin 12 receptor subunit beta 1)
- IL23A (interleukin 23 subunit alpha)
- IL23R (interleukin 23 receptor)
- IL27 (interleukin 27)
- IL4 (interleukin 4)
- IL4R (interleukin 4 receptor)
- IL6 (interleukin 6)
- IRF4 (interferon regulatory factor 4)
- ITPKB (inositol-trisphosphate 3-kinase B)
- JAK3 (Janus kinase 3)
- MYB (MYB proto-oncogene, transcription factor)
- NCKAP1L (NCK associated protein 1 like)
- NKAP (NFKB activating protein)
- PNP (purine nucleoside phosphorylase)
- PRKCZ (protein kinase C zeta)
- RARA (retinoic acid receptor alpha)
- RC3H1 (ring finger and CCCH-type domains 1)
- RIPK2 (receptor interacting serine/threonine kinase 2)
- SASH3 (SAM and SH3 domain containing 3)
- SHH (sonic hedgehog signaling molecule)
- SOCS5 (suppressor of cytokine signaling 5)
- SYK (spleen associated tyrosine kinase)
- TGFBR2 (transforming growth factor beta receptor 2)
- TNFSF4 (TNF superfamily member 4)
- ZAP70 (zeta chain of T cell receptor associated protein kinase 70)
- ZBTB16 (zinc finger and BTB domain containing 16)
